Organism: Drosophila melanogaster
Source: Alliance of Genome Resources curated wild-type expression

Genes expressed here (1):
- fru (fruitless): (adult stage, in situ reporter) PMID:38295797

Structure: adult fruitless vMS11 neuron
Adult fruitless neuron with its cell body located in the anterior ventral mesothoracic neuromere (von Philipsborn et al., 2011). It has sexually dimorphic arbors in the wing neuropil (von Philipsborn et al., 2011). There are approximately three of these cells per hemisphere (von Philipsborn et al., 2011). In the male, it is involved in wing extension during courtship (von Philipsborn et al., 2011).
Identifier: FBbt:00053045
Synonyms: fru-vMS11
Parent terms: is a mesothoracic neuron; is a fruitless expressing neuron; is a sexually-dimorphic neuron; is a adult VNC neuron
